OLEANOLIC ACID
Homo sapiens, DSigDB

Evidence: ChEMBL activity

Targets (3):
- GSK3B (glycogen synthase kinase 3 beta)
- AKR1B10 (aldo-keto reductase family 1 member B10)
- PTPN1 (protein tyrosine phosphatase non-receptor type 1)
